azetidine-2-carboxylic acid acetyltransferase activity
Candida parapsilosis CDC317, Gene Ontology annotations

Catalysis of the reaction: L-azetidine-2-carboxylic acid + acetyl-CoA = CoA-SH + N-acetyl azetidine-2-carboxylic acid.

Identifier: GO:0046941
Parent terms: is a N-acetyltransferase activity
Aspect: molecular function
Evidence codes: IEA electronic annotation

Genes annotated directly (1):
- CPAR2_203180 (uncharacterized protein): enables, IEA
